Organism: Mus musculus
Source: Rat Genome Database disease ontology annotations
Evidence codes: IDA direct assay; IEP expression pattern; IMP mutant phenotype; ISO sequence orthology

Genes annotated directly (14):
- Azgp1 (alpha-2-glycoprotein 1, zinc): exacerbates, IMP PMID:25788525 | treatment, IDA PMID:25788525
- Epo (erythropoietin): treatment, ISO PMID:22678524
- Gclm (glutamate-cysteine ligase, modifier subunit): ISO PMID:21152904
- Mme (membrane metallo endopeptidase): ISO from ClinVar PMID:25741868
- Umod (uromodulin): ISO from ClinVar
- Tgfbi (transforming growth factor, beta induced): ISO PMID:15007308
- Slc38a8 (solute carrier family 38, member 8): ISO from ClinVar PMID:25741868
- Tgfb1 (transforming growth factor, beta 1): ISO PMID:15007308 | ameliorates, IEP PMID:32065356; ISO PMID:23249995
- Col1a1 (collagen, type I, alpha 1): ameliorates, IEP PMID:32065356
- Pax2 (paired box 2): ISO from ClinVar PMID:20221250
- Smad3 (SMAD family member 3): ameliorates, IEP PMID:32065356
- Mir542 (microRNA 542): exacerbates, ISO PMID:32470449
- Ren1 (renin 1 structural): ISO from ClinVar
- Lefty1 (left right determination factor 1): ameliorates, IMP PMID:32065356

Disease: Tubulointerstitial Fibrosis
A pathological condition where fibrous connective tissue invades the tubules and interstitium of the kidney.
Identifier: DOID:9004303
Parent terms: is a renal fibrosis
